purine-containing compound transmembrane transport (GO:0072530)
Homo sapiens, miEAA, GO Annotations indirect mature

microRNAs (32):
- hsa-miR-4639-3p
- hsa-miR-5695
- hsa-miR-6768-5p
- hsa-miR-9-5p
- hsa-miR-515-5p
- hsa-miR-519e-5p
- hsa-miR-4330
- hsa-miR-335-5p
- hsa-miR-130b-5p
- hsa-miR-147a
- hsa-miR-23b-5p
- hsa-miR-466
- hsa-miR-124-3p
- hsa-miR-4672
- hsa-miR-4291
- hsa-miR-6856-3p
- hsa-miR-148b-3p
- hsa-miR-4753-3p
- hsa-miR-452-3p
- hsa-miR-1272
- hsa-miR-519d-5p
- hsa-miR-499b-5p
- hsa-miR-545-3p
- hsa-miR-3941
- hsa-miR-4494
- hsa-miR-4687-5p
- hsa-miR-1322
- hsa-miR-6839-3p
- hsa-miR-23a-5p
- hsa-miR-4507
- hsa-miR-4275
- hsa-miR-3940-5p
